Gene-disease associations from all sources, text mining included, DisGeNET
Organism: Homo sapiens

Rectilinear intracellular accumulation of autofluorescent lipopigment storage material: CLN5, CLN6, DNAJC5
Rectocele: TST
Rectoperineal fistula: SALL1, DACT1
Rectosigmoid Adenocarcinoma: MLH1, PPP1R2C
Rectovestibular fistula: PIGN
Rectus femoris muscle atrophy: RYR1
Recurrent Acute Myeloid Leukemia: NUP98, PSIP1
Recurrent Adult Acute Lymphoblastic Leukemia: BCR, TWIST2
Recurrent Adult Hepatocellular Carcinoma: ANGPT2
Recurrent Anaplastic Astrocytoma: MGMT, SMUG1
Recurrent Anaplastic Large Cell Lymphoma: TNFRSF8
Recurrent Aspergillus infections: CYBA, CYBB, NCF2, STAT1, NCF1
Recurrent Atypical Teratoid/Rhabdoid Tumor: CDKN1C
Recurrent Biliary Tract Carcinoma: RRM1
Recurrent Burkholderia cepacia infections: CYBA, CYBB, NCF2, NCF1
Recurrent Childhood Anaplastic Astrocytoma: MGMT, SMUG1
Recurrent Childhood Hepatocellular Carcinoma: ANGPT2
Recurrent Childhood Medulloblastoma: BMI1, KHDRBS3, MIR30D
Recurrent Childhood Rhabdomyosarcoma: CD86, NCAM1, TNF, ICOSLG, ICOS
Recurrent Chordoma: MTNR1B
Recurrent Classic Hodgkin Lymphoma: CD274
Recurrent Craniopharyngioma: KDR, VEGFA
Recurrent Dedifferentiated Liposarcoma: CEBPA, HDAC1, MIR193B
Recurrent Desmoid-Type Fibromatosis: APC
Recurrent Follicular Lymphoma: BCL2, IGH
Recurrent Head and Neck Carcinoma: TP53, EGFR, SMUG1, UBE2Q2
Recurrent Hemophagocytic Lymphohistiocytosis: XIAP, BTK
Recurrent Klebsiella infections: CYBA, CYBB, MBL2, NCF2, NCF1
Recurrent Laryngeal Nerve Paralysis: FGF2
Recurrent Low Back Pain: PLAT, SPARC
Recurrent Lung Non-Squamous Non-Small Cell Carcinoma: EGFR
Recurrent Malignant Peripheral Nerve Sheath Tumor: MMP13, TP53
Recurrent Medulloblastoma: BMI1, ERBB2, KHDRBS3, MIR30D
Recurrent Neisserial infections: C8B
Recurrent Non-Hodgkin Lymphoma: BCL2, CSF3, THPO, TPO
Recurrent Ovarian Serous Adenocarcinoma: CD44
Recurrent Rhabdomyosarcoma: CD86, NCAM1, TNF, ICOSLG, ICOS
Recurrent Salivary Duct Carcinoma: PIK3CA, PIK3CB, PIK3CD, PIK3CG, PTEN
Recurrent Salivary Gland Cancer: SMUG1
Recurrent Sarcoma: RELA, C11orf95
